adult feeding behavior
Danio rerio, Gene Ontology annotations

Feeding behavior in a fully developed and mature organism.

Identifier: GO:0008343
Synonyms: adult feeding behaviour
Parent terms: is a feeding behavior; is a adult behavior
Aspect: biological process
Evidence codes: IBA biological aspect of ancestor; IEA electronic annotation

Genes annotated directly (4):
- si:ch211-191i18.4 (si:ch211-191i18.4): involved in, IEA
- agrp (agouti related neuropeptide): involved in, IBA
- cart3 (cocaine- and amphetamine-regulated transcript 3): involved in, IEA
- cart1 (cocaine- and amphetamine-regulated transcript 1): involved in, IEA
